substance dependence
Caenorhabditis elegans, Alliance of Genome Resources disease annotations

A substance-related disorder that involves the continued use of alcohol or other drugs despite problems related to use of the substance.

Identifier: DOID:9973
Synonyms: substance addiction
Parent terms: is a substance-related disorder
Child terms with annotated genes: alcohol dependence (169); nicotine dependence (102); drug dependence (162)
Evidence codes: IEA electronic annotation

Associated genes (1):
- unc-62 (Homeobox protein unc-62): implicated via orthology, IEA based on CUP9 (Sce)

Further genes annotated to more specific terms (269):
aat-4, aat-9, acbp-1, ace-1, ace-2, ace-3, ace-4, acr-11, acr-15, acr-16, acr-18, acr-19, acr-21, acr-3, acr-5, acr-8, acr-9, adh-5, ags-3, ahr-1, akt-1, akt-2, alg-1, alg-2, alh-1,
alh-2, apl-1, apr-1, arr-1, bas-1, basl-1, C01G5.5, C07D8.6, C35A11.4, C53D5.5, C56G3.2, cat-2, ced-9, cest-2.1, cest-2.3, cmd-1, col-104, cyp-13A1, cyp-13A10, cyp-13A11, cyp-13A12, cyp-13A2, cyp-13A3, cyp-13A4, cyp-13A5,
cyp-13A6, cyp-13A7, cyp-13A8, cyp-13B1, cyp-13B2, cyp-14A1, cyp-14A2, cyp-14A3, cyp-14A4, cyp-14A5, cyp-23A1, cyp-33A1, cyp-33B1, cyp-33C1, cyp-33C11, cyp-33C12, cyp-33C2, cyp-33C3, cyp-33C4, cyp-33C5, cyp-33C6, cyp-33C7, cyp-33C8, cyp-33C9, cyp-33D1,
cyp-33D3, cyp-33E1, cyp-33E2, cyp-34A1, cyp-34A10, cyp-34A2, cyp-34A5, cyp-34A6, cyp-34A7, cyp-34A8, cyp-34A9, cyp-35A1, cyp-35A2, cyp-35A3, cyp-35A4, cyp-35A5, cyp-35B1, cyp-35B2, cyp-35B3, cyp-35C1, cyp-35D1, cyp-36A1, dach-1, daf-15, daf-2,
daf-4, daf-9, dagl-2, dat-1, des-2, dlg-1, dop-1, dop-2, dop-3, dop-4, dpy-23, dyf-18, egl-10, egl-19, egl-21, egl-8, egrh-1, egrh-2, ent-5, epac-1, exc-15, F53F1.2, F53H8.3, F56A4.3, F56A4.4,
faah-1, faah-2, faah-3, faah-4, faah-5, faah-6, fdgt-1, feh-1, figl-1, fkb-6, gab-1, gar-3, gbb-1, gbb-2, gldi-7, gldi-9, glr-1, glr-2, glr-3, glt-1, glt-3, glt-5, glt-6, glt-7, grk-1,
grk-2, gst-1, gst-10, gst-23, gst-25, gst-41, gta-1, H14N18.4, hmg-1.2, hmp-2, irk-1, irk-2, irk-3, kvs-4, kvs-5, let-23, lgc-10, lgc-11, lgc-12, lgc-16, lgc-36, lgc-37, lgc-5, lgc-6, lgc-7,
lgc-8, lin-42, lin-46, mca-2, mca-3, mgl-1, mgl-2, mgl-3, moc-1, mod-5, mpk-1, nape-1, nape-2, ncam-1, nmr-1, nmr-2, npr-11, npr-12, npr-24, npr-28, npr-32, npr-6, npr-7, npr-8, npr-9,
nrx-1, nsf-1, ntr-1, ntr-2, nucb-1, nurf-1, ocr-1, ocr-4, octr-1, osm-9, pash-1, pde-4, pgp-1, pgp-12, pgp-14, pgp-2, pgp-3, pgp-4, pgp-5, pgp-6, pgp-7, pgp-8, pgp-9, plst-1, ptl-1,
R09B5.11, rabn-5, rgs-10, rgs-9, rol-1, rpap-3, rsks-1, scd-2, seb-3, ser-1, ser-2, ser-4, ser-5, sir-2.1, sma-2, snf-11, src-1, src-2, srdf-2.1, srdf-2.2, swsn-4, T03D8.6, T15B7.1, tag-180, tbx-8,
tdc-1, ten-1, tkr-1, tkr-2, tph-1, trp-1, trp-2, unc-25, unc-36, unc-38, unc-49, unc-53, unc-63, W08F4.3, Y37A1A.3, Y45G12C.3, Y7A9A.1, ZC443.1, ZK1251.3
